LINC02178
Homo sapiens, Enrichr library lncHUB lncRNA Co-Expression

Set type: genes whose expression correlates most with the named gene across public RNA-seq samples
Resource: https://amp.pharm.mssm.edu/lnchub/

Genes (100):
ABHD12B, ADAMTS19, AKNAD1, AMBN, APCDD1, ASCL5, ASPSCR1, AXIN2, BAMBI, BMP4, BRD7, BSX, C15orf62, C22orf31, C6orf15, CCBE1, CD8B2, CPA5, CPSF4L, CST1, DLX3, DLX4, DNAJC5G, EIPR1, ENTREP2,
ERVMER34-1, FAHD2B, FAM25C, FGF19, FGF20, FGF3, FGF4, FGF8, FRMPD1, FZD10, GABRA3, GAD1, GGH, GJB5, GPR50, GPR83, GRM8, HUNK, IGFBPL1, IGFL4, IL23A, IQCH, KREMEN1, KRT16, KRT18,
KRT28, KRT39, KRT8, LEUTX, LGALSL, LY6G6C, LY6G6E, LY6G6F, MBD3L2, MBD3L2B, MBD3L3, MBD3L4, MBD3L5, MSX2, MT4, MYH7B, NKD1, NMNAT3, NOTUM, NOX3, ODC1, OSBPL6, OTOP1, PLA2G4D, PRAMEF12,
PREB, PRF1, PRR9, PTGDR2, RAET1L, RASL11B, RBP1, RHOD, SFN, SLC1A5, SLC30A3, SMYD2, SP5, SP6, SSU72L6, SYK, TAF11L12, TAF11L14, TRIM49, TRIM49B, TRIM49C, TTC9, VSIG8, ZAR1L, ZNRF3
